# superficial stratum of r10Tr

Organism: Mus musculus
Source: Enrichr library Allen Brain Atlas
Set type: genes expressed above or below the brain average in a brain structure
Resource: http://www.brain-map.org/

Up-regulated or higher (301):
2510039O18Rik, Aass, Acoxl, Adam7, Adamts20, Adamts5, Adap2, Adcy4, Afm, Agtr1a, Amotl2, Ankrd33, Arl9, Arsi, Asb6, Ascc3, Atg16l2, Atp1a4, Atp6v1g1, Atp9a, Baz1a, Bcl7b, Bdkrb2, Brms1, Btbd16,
C11ORF70, C12ORF71, C14ORF39, C15ORF48, C16ORF54, C16ORF95, C18ORF25, C19ORF81, C5ar1, C7ORF31, C9ORF173, C9ORF89, Ca13, Capg, Carns1, Caskin2, Cavin4, Cbx1, Ccdc121, Ccdc87, Cd274, Cd38, Cdh3, Cdkn2aip, Cdx2,
Cenpk, Cenpl, Cep57l1, Cfap263, Chic2, Chrne, Cited1, Clca2, Cldn17, Cmc1, Cnfn, Cnot6, Cr1l, Crlf2, CST9L, Cyp26b1, CYP4F8, Dcaf10, Dhcr7, Dkc1, Dmrt3, Dnase1, Dock8, Duoxa1, Dusp28,
Dvl2, E2f4, Ebf1, Entpd3, Erbb3, Erich6b, Evi2a, F2rl2, Faf1, Faim, Fap, Fbxo24, Fbxo36, Fgfr3, Fndc7, Foxd1, Frrs1, Gabra2, Gadd45b, Gal, Galnt6, Gas2, Gbx1, Gemin7, Gen1,
Gfer, Gimap1-gimap5, Gja8, Gk2, Glod5, Glp2r, Glud1, Glyat, Gm2a, Golph3l, Golt1b, Gp2, Gpank1, Grik4, Guca2a, H2aj, Hars2, Hepacam, Hhipl1, Higd1b, HIST2H2BF, Hmgcll1, Hormad2, Hoxa2, Hoxa3,
Hoxa4, Hoxa5, Hoxb1, Hoxb5, Hoxb6, Hoxc4, Htr2b, Htr5a, Ibsp, Ift88, Ikzf1, Ikzf4, Il18rap, Il1f10, Impdh1, Ing5, Iqcf5, Iqsec3, Isx, Itgb1bp2, Itgbl1, Ivd, Kansl1l, Kcnh5, Kcnip1,
Kcnk5, Kcnq1, Kcnq4, Kctd5, KIAA0825, KIAA0895, KIAA1919, Kl, Krt81, Ldlrap1, Litaf, Lix1, Loxl2, Lpar6, Lrp12, Lyg1, Lyzl6, Map3k14, Ebf3, Mat1a, Mc4r, Mlxipl, Mmp25, Mos, Morc4,
Mpz, N4bp2, Nat9, Nectin4, Neurl3, Nfam1, Nfe2, Nfe2l2, Nmu, Nppc, Nxph4, Oit3, Osgepl1, P2rx3, Pam16, Paqr3, Pax8, Pcdhb11, Pcdhb2, Pdlim2, Pfkfb1, Pgap1, Pglyrp1, Phox2b, Pik3r6,
Pla2g12a, Pla2g2d, Plcd4, Pms2, Pold3, Polg2, Polm, Ppef1, Ppwd1, Prim1, Prkcq, Prox2, Ptcra, Ptgfr, Pthlh, Ptpn7, Ptrh1, Pwwp3a, Rab38, Rabep2, Ralgps1, Rarres1, Rasal3, Rassf7, Rbm19,
Rhbdd3, Rilp, Rnase11, Rnaseh2a, Rrh, Rspo4, Sall3, Samd4, Sart1, Scube3, Sema5b, Septin10, SERPINB1, Sertad3, Sfmbt2, Shh, Shld2, Shroom2, Sirt6, Slc16a11, Slc18a3, Dda1, Slc22a6, Slc22a8, Slc26a7,
Slc36a4, Slc40a1, Slco1c1, Sned1, Spata20, Spg7, Spz1, Stat5a, Taf13, Taf1d, Tas1r3, TAS2R41, Tbc1d12, Tbx20, Tc2n, Tcaf2, Tgfbrap1, Thg1l, Thumpd2, Timm17a, Tmed6, Tmem171, Tnfsf13b, Tnni2, Tnrc18,
Tns4, Tomm40, Topors, Tram1l1, Trim29, Trmt2b, Troap, Tsc22d4, Txlng, Ubash3a, Ubtd1, Ubxn7, Uck2, Vars2, Wif1, Wnt5b, Xkr9, Yod1, Zbtb37, Zdhhc1, Zfp24, Zfp354c, Zmat1, ZNF384, ZNF438,
ZNF729

Down-regulated or lower (300):
Ablim3, Acad10, Acer3, Adgrg6, Adgrv1, Adipoq, Ahr, Aldh6a1, Antxr1, Apbb3, Arcn1, Arfgap2, Arid3b, Ark2c, Arl2bp, Arl6ip5, Armcx2, Arpc3, Atad1, Atp6v0d1, Atp6v1f, Rad54l, Atxn7l1, Banf1, Bbs2,
Bbs4, Bbs9, Bzw1, C12ORF10, C19ORF43, C3ORF33, C5ORF51, C6ORF62, C7ORF43, Ca5a, Cabin1, Camsap2, Cbx7, Cby1, Ccdc117, Ccdc28a, Ccdc92, Ccdc97, Cd69, Cdadc1, Cgref1, Churc1, Cib2, Clp1, Clstn3,
Cog2, Col6a2, Commd10, Comt, Copz1, Cotl1, Cpxm2, Creb3, Csnk1e, Ctbp1, Cxxc4, Cyc1, CYP4F22, Dcaf12, Dcaf13, Dct, Dctn3, Dctn4, Dgkg, Dhx30, Dohh, Drap1, Dsg4, Dtx2, Dvl1,
Dync2li1, Eci1, Ect2, Eef1b2, Eif2b2, Eif3l, Eif4e2, Eif5a, Elf1, Enox1, Eps8l2, Ergic1, Erp44, Esco1, Exoc7, Exosc7, Fam110a, Fem1b, Fermt2, Fga, Fibin, Fkbp1a, Flcn, Flrt1, Fmo1,
Foxo3, Fry, Fxr1, Gabra1, Galt, Gjb3, Glb1, Glt6d1, Gpat3, Gps1, Gramd1a, Grn, Gstp1, Gtf3c2, Hbs1l, Hcfc1, Herc1, Hnrnpk, Hsp90aa1, Hyou1, Inha, Ivns1abp, Kbtbd7, KIAA0226, Kif18a,
Kin, Klhl17, Klhl20, Lactb2, Lhfpl4, Lin37, Lin52, Llgl2, Lrrc41, Lrrc45, Lrrn3, Lyrm4, Mau2, Mcfd2, Mcrip1, Mdm4, Mea1, Med27, Mertk, Mettl16, Mis12, Mkrn2, Mlycd, Mospd3, Mrpl50,
Mrps26, Mrps27, Mta1, Mtch1, Mttp, Nacc1, Ncoa3, Ndel1, Ndufs4, Neil1, Nell2, Niban1, Nlk, Npas1, Npepps, Nr2c1, Nudc, Nudt1, Or4q3, P4ha1, Pank1, Park7, Pcbp4, Pcgf1, Pdcd5,
Pdzd4, Pdzrn4, Pgrmc2, Phf13, Phlda1, Phyh, Pik3ip1, Pip4k2b, Pkm, Plekha7, Polb, Ppp1r9a, Ppp4r4, Pprc1, Prep, Prmt6, Prr12, Psme3ip1, Ptprn2, Pygo1, Rab11fip3, Rab11fip4, Rab1a, Rab24, Ranbp1,
Rarg, Rbm34, Rchy1, Rcor2, Relch, Rfwd3, Rhbdl1, Rit1, Rnasek, Rnf14, Rnf180, Rpl13, Rpl19, Rpl28, Rpl31, Rps14, Rps3, RSPH3, S1pr1, Selenom, Selenow, Sema3c, Setdb2, Setx, Sfi1,
Sh2d3c, She, Slain1, Slc1a5, Slc25a27, Slc25a42, Slc39a10, Slc61a1, Smap1, Smap2, Smg7, Snap29, Sncg, Snx10, Sos1, Spats2, Spcs1, Spryd3, Ssr4, St3gal4, St6gal2, St6galnac5, Stk16, Stox1, Stx5a,
Supv3l1, Syngr1, Syngr2, Sys1, T, Tbc1d10c, Tbc1d13, Tcta, Tef, Tfam, Tle3, Tln1, Tm9sf3, Tmco6, Tmed10, Tmeff2, Tmem183a, Tmem192, Tmem200a, Tmem50a, Tnr, Tpst1, Trpt1, Tsga13, Tsnax,
Tspoap1, Ttk, Ttc5, Tubgcp2, Tubgcp3, Tusc3, Ube2a, Ube2k, Upf1, Upk3a, Usp4, Vps11, Vps26a, Vti1b, Wdr26, Wdr48, Wdr5, Wrnip1, Zap70, Zfp207, Zfp280d, Zhx1, ZNF236, ZNF25, ZNF644
